purine ribonucleotide metabolic process (GO:0009150)
Caenorhabditis elegans, WormEnrichr library GO Biological Process GeneRIF Predicted zscore

Set type: genes predicted for the term from their co-expression with genes already linked to it

Genes (200):
mgl-2 unc-79 tax-6 nlg-1 C34F6.10 xbx-5 dmsr-1 mca-3 madd-4 mec-1 gpa-7 dop-2 kvs-3 F57C7.4 egl-10 dgk-5 nep-26 ceh-18 nep-2 F54G2.1 dmsr-8 F10E7.9 K02F2.5 kin-29 ckr-2
gpcp-1 pll-1 pde-1 marc-5 kcnl-1 sipa-1 lev-10 rhgf-1 H10E21.5 cab-1 unc-18 aat-5 tbc-16 unc-104 dyn-1 egl-21 unc-49 ncs-2 che-12 nhr-88 pde-4 ace-2 gar-2 jip-1 lec-3
eat-4 unc-80 unc-9 unc-73 tent-5 T04C9.1 DH11.5 glc-3 acy-3 abts-3 cla-1 frpr-9 tpa-1 lin-2 mgl-3 arcp-1 jnk-1 ptp-3 nca-2 T13H5.1 snt-4 tmem-132 unc-14 ilcr-1 shl-1
unc-103 npr-16 cha-1 T28D6.4 W05F2.7 Y54G2A.26 nlp-14 slo-2 clip-1 lgc-39 frm-8 unc-77 gfrl-1 K05F1.6 syd-1 T28D6.5 lin-14 nep-11 hif-1 srsy-2 mef-2 sad-1 aex-3 camt-1 nrx-1
gbb-1 egl-19 ubc-17 pitp-1 ccb-1 rbf-1 gpr-158 glb-24 ZC581.9 ncx-4 plc-1 nep-21 unc-58 dop-5 exp-2 mpz-1 rimb-1 T23F2.2 inx-1 unc-25 fmil-1 daf-5 zfh-2 twk-2 rig-6
F32B5.7 rpy-1 unc-13 sbt-1 pdfr-1 kin-2 exc-7 clh-2 Y73F8A.5 seb-3 apt-9 nrsn-1 prhg-1 T12A7.2 C03H5.6 dnbp-1 trp-2 bug-1 nkb-1 egl-8 unc-43 lgc-56 unc-31 B0198.3 lim-9
jph-1 unc-2 pghm-1 ptl-1 C26D10.6 lge-1 H11E01.3 VM106R.1 tag-180 dgk-1 F28E10.1 unc-41 tom-1 unc-36 amt-3 egl-2 unc-10 gbb-2 F21D12.3 npr-2 kin-1 trk-1 rga-6 qui-1 frm-3
tmc-1 ptp-1 unc-16 ida-1 Y9C2UA.1 kcc-2 unc-53 dgk-3 mig-39 cest-19 cpna-5 olrn-1 rgs-6 pde-6 tyra-3 mfsd-6 dpf-1 cdka-1 scd-2 kcnl-3 saeg-1 klp-4 unc-7 slo-1 unc-64
